# blastocyst

Organism: Homo sapiens
Source: Harmonizome dataset TISSUES Text-mining Tissue Protein Expression Evidence Scores
Set type: tissue
Association: protein-tissue associations from automated text-mining of biomedical literature
Measurement: association by text-mining

The modified blastula of a placental mammal. (BRENDA Tissue and Enzyme Source Ontology, BTO_0001099)

Genes (1141):
NANOG, POU5F1, CDX2, POU5F1B, FGF4, GATA6, SOX2, FUT4, BMP4, DNMT3A, IGF2R, EOMES, ALB, CBARP, DNMT1, KLF4, GDF9, HSPA1B, GATA4, IFI30, PRDM14, ASCL2, SLC2A1, ZAR1, CDH1,
H3-3B, H3-3A, H3-7, IGF2, SOX17, CRIPTO, TRO, GPI, DNMT3B, BAX, TROAP, ELF5, TSPO, FN1, OTX2, ALPG, ACTG1, ALPL, IGF1, ALPP, ACTB, HBEGF, HSPA1A, UNC79, FAM184B,
SLC2A3, SLC2A8, RAG2, STAT3, NODAL, PLCZ1, DNMT3L, BMP15, INS, TGFB1, H2AZ1, ZFY, HDAC1, GJA1, FGF1, DAB2, LAMA1, BCL2L1, NLRP5, ESRRB, GNRH1, FGF5, SALL4, WNT3A, DNTT,
LIFR, EED, MNX1, DPPA3, LEFTY2, SMAD2, SLC2A12, HSPA4, ZSCAN4, FGF2, PGF, FST, BYSL, NOBOX, TCF4, DPPA2, TEAD2, ECM2, LRRCC1, HOXA10, ZFP42, SCGB1A1, BMP8B, SNRPN, NPM2,
AREG, ATP1A4, H4C3, H4C2, H4C1, H4C6, H4C5, H4C4, H4C12, H4C11, H4C9, H4C8, H4C15, H4C14, H4C13, AQP3, H4C16, ISM2, COLEC12, DMAP1, FGFR2, BEX2, LEFTY1, FOXH1, ZP2,
SRY, CASP3, FOXA2, IGF1R, HAT1, FOXD3, ZNF35, KRT18, RNF187, GAPDH, PGK1, PEG3, ATP5F1A, TINAGL1, LRP5, TUBG2, ZFX, TFAM, LAMC1, TM2D3, SEC22A, OOEP, PAEP, NNAT, ZCCHC13,
ATP1A1, PADI6, TF, GRB10, DSC2, PGR, H1-8, PTGS2, GJB3, NOG, DNAJC27, SOX3, EZH2, DPPA4, FAM3B, RPL15, UTF1, DNAH8, OTP, FGF8, BEX1, HLA-G, HDAC2, ECM1, SHH,
EREG, SMARCA5, HOOK1, TP53, ATP1B3, SLAIN1, TET1, SMARCA4, PTGES, IL11, HAS2, HOXD1, ZP4, HAND1, TRIM40, SLC2A5, DKK1, CHRFAM7A, CCL14, MUC1, HSD3B1, ZP3, MACROH2A1, IMMP1L, BAHCC1,
IGFBP1, NES, CCNB1, HPRT1, TUBA4A, TBP, AFP, TAP1, TRIM61, SETD1B, GLB1, PAPOLA, PARD6B, H2AC17, DPPA5, NID1, H2AC11, TJP1, KNDC1, SUV39H1, PRDM1, TEAD4, PKIB, G6PD, KLF5,
SLC2A4, PLG, TFCP2L1, SOX1, LHCGR, MYOD1, RPS6KA4, HESX1, BTC, SLC25A6, LEP, GREM1, TRIML1, SIN3A, ZP1, NDN, ECEL1, UBE2A, GMNN, SDHA, NUDCD2, ASH1L, RALY, ARFRP1, MON1B,
DICER1, LPAR1, MKRN3, SUZ12, MMP9, H2AC14, H2AC7, H2AC12, H2AJ, FGFR1, TJP2, MACROH2A2, TNFAIP6, H2AB1, CBX5, H2AZ2, H2AB2, KDM5B, INHBA, ETS2, CSF2, OTX1, PRTG, DLK1, MYL7,
H2AC8, H2AC4, TGFB2, TBX3, ARGFX, CBX3, KLF2, ADIPOR2, DAZL, DTX4, PSTPIP2, ACVR1, SETDB1, WDR74, CHRD, POLG2, EGFR, FTH1, DVL2, SFMBT2, HOXD8, TFAP2C, EEF1A1P6, RPS4X, MAGEB16,
CEP83, HNF4A, SOD2, TCEAL4, HOXB7, UBE3A, TBX6, ADIPOR1, G2E3, NARS2, PORCN, VEZT, CTCF, HSP90AB1, CHD3, FTL, HOXC9, HOXA1, INSR, ERBB4, ARPC4, EIF1AX, WDR82, NPAT, TUBA1C,
PINX1, GINS4, H2BC26, H2BC18, H2BC9, POLG, PCSK6, H2BC5, ACVR1B, VIT, MSX1, HK1, CBX1, H2BC1, TEN1, MTA2, LAMB1, PCID2, MRPS2, CDH2, OSBPL6, TSSC4, OCLN, VWC2, LRP2,
DEFB107B, KRT8, TET2, PCLAF, SNAI2, NOTCH1, GBX2, H2BC7, H2BC4, ESR1, ADD3, MYF5, SUPV3L1, PEG10, IHH, EPHA1, PABPN1L, ERBB3, KPNB1, BCL2L2, CDK19, HOXB1, HSF1, PLAU, HSPE1,
KDM1B, EIF1AY, L1TD1, HDAC9, ATG4A, PRL, PRMT5, RASGRF1, EEF1A1, TERT, BIRC5, SCAMP4, CDX4, PRRG2, U2AF1, TRIM37, ZNF277, SGPP1, SMAD4, OXTR, HINFP, TGFBR1, GDF3, PSMC3, YY1,
CR1, ANXA5, APRT, FAAH, MAPKAPK5, CHCHD2, OVGP1, DSC3, WNT6, TLE2, TLE6, H2AC16, NASP, ACOD1, FOXN3, LDHA, DIO3, SLC2A2, CD9, CD44, TRIM60, RBM3, PHF7, HOXB9, ISM1,
H2AC20, CAPN6, H2AC18, H2AC19, TRIM4, INPP5B, INHBB, CDK1, ACVR2A, TERF1, UQCR10, EIF2S3, EHMT2, SPAG17, TCF7L1, RLIM, FIGLA, GPANK1, CTSS, TTC34, PDCD2, WDR20, IFT25, MMP2, WNT3,
PRR15, ACTC1, SPATC1, CUL4B, BTG4, PROM1, BMPR1A, DVL3, GH1, POLB, FOLH1, SMR3B, GJD4, ZNF830, CFC1, KIF11, KITLG, PSMA1, MPG, ALCAM, KDM3A, FTHL17, VEGFA, RYBP, POFUT2,
SOX15, PRICKLE1, AKR1B1, CNR1, ARID4B, RXFP1, MECP2, BCL2L10, STAT5A, LAPTM4A, STK40, SLC9A4, PFKM, CHD1, KDM5D, VNN3P, GCM1, WNT11, PITX2, SMAD5, FANK1, A1CF, TNF, IGF2BP3, KCNK10,
RFPL1, PRMT2, FLT1, BSPRY, FNIP2, TBX5, GPX1, MSX2, EGOT, IQGAP2, IGFBP3, CDCA8, SETD1A, KDM6B, SLC2A14, CTNNB1, CTSL, TXN, YBX2, IFITM3, EZR, H2AX, NOC3L, CNOT1, RPS27A,
YWHAZ, GHR, HMGN1, PPP1R11, VCL, HLA-E, IL11RA, CYP19A1, ZNF215, AKT1, NDST2, LAMB2, HOXA4, OOSP1, CHKB, LMNA, HMX2, CNOT3, PRKAA1, PLAC8, ASZ1, COPS3, FES, AMHR2, ZXDA,
PCNA, PTGES2, CTNNA1, SMARCA2, CGN, KCNK3, VPS52, MBD3L2, CDC20, RAG1, FBLL1, HSP90B1, FSHR, MSN, LTF, SHC1, ALPK3, MSC, PCSK5, UBTF, SLC9A8, PTPMT1, PSMB3, ECSIT, GATA2,
SF3B3, HOXA3, PRM1, TUBG1, BPTF, ITGB1, UBB, PSMB5, KIF16B, RTCB, SLC39A3, ARL8B, HSPA5, REV3L, PTHLH, LHX1, PDGFRA, CITED2, SMO, FURIN, DYNC1I1, CDKN1C, FKBP4, RHOU, ASXL1,
PPP1R16B, MDK, AMFR, BIK, CDC42, PCYT1B, RXFP2, AMH, FGF3, INHA, IGFBP2, KHDC3L, COXFA4, ANAPC1, RPL19, TTR, MYF6, CBR1, COX7B, MAPK14, CCNA2, DYNLL1, MSMP, IL6, DAG1,
HSF2, RPS28, ME3, KDM5A, NDUFA13, CUL1, CSH1, DSP, ACAA2, SRP14, ASAP1, RANGAP1, CUZD1, ATP6V0B, RAD50, XAB2, TAF10, MUC15, PTCH1, IFNGR2, LEPR, PLIN2, HS3ST5, FNIP1, TIMP1,
NR5A2, KDM7A, GJB5, HHEX, CDCA4, TIMP3, HOXB4, CSH2, CSN2, SLC16A7, VIM, RCOR2, IL1A, BAK1, GPR83, CUBN, NUP133, MAPK1, C3, C20orf144, FUT1, HIF1A, MYL6, TIMM8B, NR0B1,
SPP1, WNT9A, GATA5, USP1, SKIC2, OCM2, GFAP, JAG1, PSMB1, OCM, HSD17B6, LGALS7, USP29, GRB2, USP3, PSMD7, SLC2A6, LLGL1, CNTLN, LDHC, SETD2, RTF1, TRIM28, PELO, VAV1,
BCL2L13, PHLDA2, GJC1, DEGS2, SPZ1, AGO2, SNRNP27, GSPT1, TBC1D24, TAGLN2, ITGB5, TEX11, MTMR3, HMGN2, L3MBTL1, AGPAT4, INTS1, DIDO1, RPL29, DTX1, SEBOX, PPARG, TMSB10, FZD1, STX17,
PLET1, COX6B1, CDK2, METTL3, AHCTF1, PSG9, GUSB, SLC16A8, CHST12, BUB1, UBE2Q2, GAB3, TIMP2, AHNAK, SALL1, PPP1R8, BHMT, MAGT1, POLR3G, SF3A1, IL1B, UBC, SLC38A4, POU1F1, SERPINB11,
BMP2, EGFLAM, AUH, FOXRED1, HOXD4, PTGER2, AMOT, SIRT1, KCNK2, PCYT1A, UPF3B, CETN2, LGMN, IPMK, BRCA1, RPL12, SLC7A1, MYC, TTC3, ABL2, IFNA1, CCNA1, ESX1, MOB4, UPF1,
KMT2A, KDM4D, TACC3, ACSL6, AURKC, RAD51, KDM3B, S100A10, KAZN, SLC16A3, TNK1, SLURP1, ATF7IP, JMY, BCO1, MTOR, HSFY1, HSFY2, EMILIN1, ID2, ADAR, MTF2, SOX10, CTR9, SIAE,
DES, POLRMT, ATP5F1B, HLA-C, INCENP, SRSF7, PAFAH1B3, BZW1, SLC19A1, HSD17B12, PRICKLE2, RDX, MIF4GD, CUL4A, SYNE2, PPM1K, MAT2B, PCGF2, RAD51D, NAP1L5, YY2, WNT1, THY1, MMP3, LPAR6,
AKR1C3, DFFB, HAS3, CAT, NRF1, AQP8, PSG2, PTAFR, RPL21, ILF3, YAF2, DLL1, CD46, ECI1, PCSK4, BMAL1, CSN1S1, SYCP2, CEBPB, PGRMC1, COX6C, ANKRD17, STRA8, KDM1A, TCF12,
GNPTG, FGFR4, TBX20, COX7A2, RIC8B, HSPA2, EFNA1, TBX4, FASLG, SP110, BDNF, CDX1, GPX4, PNCK, PRAMEF10, PEX19, MKLN1, NOP10, DDHD2, B3GAT3, KLF1, FUT2, NLRP9, ACR, CGB3,
CGB8, SH3BP5, FBXO43, AURKB, GADD45GIP1, SELL, HORMAD1, ROCK2, USP36, MFF, HSPB1, BMP7, AKAP17A, BCCIP, GPX3, PTGS1, CREBZF, IGFBP5, HAND2, FGF10, TRIM46, SPIN1, EMP2, MSTN, PRLR,
SLC2A11, BRINP3, ACP3, SAMSN1, ASTL, HERPUD1, GSK3A, WNT7A, NKG7, NFATC1, CCNH, RAC3, PCDH12, TFEB, POU2F1, STAG3, CTBP1, PLK4, MAPK9, KMT2B, GDF11, PIGB, CTBP2, FGF17, POU3F1,
WLS, MESD, TRIM33, MEOX2, CRB2, TGIF1, B3GAT1, SOCS3, METRN, OSBPL5, MBD3, TGIF2, CDH11, CER1, CHURC1, RBPJL, SLC7A5, CDC45, ABR, OVOL2, QRSL1, GSK3B, E2F6, POMT2, CCR4,
DCTD, BHLHA15, MRC1, FERMT2, TENM1, NANOS3, NAP1L4, THAP11, MAP3K4, FMN1, CYP26A1, FGF11, HOXB6, PAX3, PARG, MPEG1, POMT1, SUDS3, ALKBH1, NCF2, TLE3, ZIC3, ZEB2, FGF22, PAK4,
SH3GL1, TRIM47, NDST1, PLAC1, RSU1, FZD5, TLN1, FZD8, SBDS, FRS2, DLL4, EPHB3, FZD10, INA, WWTR1, FGF14, IMMT, NCOA6, TJP3, CITED1, ICAM5, SHC4, OSTM1, ID1, FGF13,
PINK1, CDT1, HES3, PKD1P6, CYTH1, DOCK1, CNBP, SOS1, CXCR4, DLL3, SMAD9, GNAI2, NOTCH2NLA, NOTCH2, POU3F2, NCF4, TRAC, FZD7, RGS19, DDX4, PLS3, SFRP5, BLVRA, AKTIP, PIK3C3,
FHL1, EGFL7, TFAP2A, MAX, CLDN4, PLK1, FGFR3, DDAH2, PGM3, FOSL1, ARHGEF1, TBCE, LALBA, ACVR1C, FOXM1, F2R, PKD1, NXN, GPT2, BCL2L11, PCSK2, NGDN, IL1R2, PARP2, UNK,
PALLD, HNF1B, CCNE2, CXCL14, KCNQ1, TLR1, SATB2, CHEK1, ATRX, IL16, AKR1C1, GPX2, PLCG1, NTF4, FZD2, NFKB1, ARID1A, THBS4, CYBB, DDAH1, SATB1, LIMK1, AHCY, CLDN7, TAB1,
IGHV1-2, PLAT, PRF1, JUNB, HTRA1, PLCB1, PTBP1, GCNT4, ANPEP, MAPKAPK2, GPT, GP2, GLO1, ADRA1B, SOD3, ANGPTL4, ADRA1A, CCN1, PRNP, HSD17B1, PLS1, MAPK8, GCNT1, THBD, CAMK2B,
GCNT2, GADD45B, GATA3, AK6, JAG2, M6PR, TLR6, CCNE1, S1PR2, LIF, PTMS, CTSB, PLAUR, HDAC4, ANO1, NGF, KLRB1, GJB2, TLR3, RELB, CYP2B6, CYBA, FGF9, MDM2, MIR17,
MPL, MTR, UGCG, FOXA1, ZHX2, RXRA, VANGL2, KLHL2, GRIP1, CLU, ROCK1P1, MAP2K1, ADCY2, MIR203A, S100A8, CCND3
